Relations of Homo sapiens STYXL1 in MSigDB transcription factor motif sets, through Pathway Commons

STYXL1 has its expression controlled by TCF3.